GO term: desensitization of G protein-coupled receptor signaling pathway
Species: Mus musculus
Database: Gene Ontology annotations
Description: The process that stops, prevents, or reduces the frequency, rate or extent of G protein-coupled receptor signaling pathway after prolonged stimulation with an agonist of the pathway.
Identifier: GO:0002029
Synonyms: desensitisation of G-protein coupled receptor protein signalling pathway; desensitization of G-protein coupled receptor protein signaling pathway
Parent terms: is a negative adaptation of signaling pathway; is a negative regulation of G protein-coupled receptor signaling pathway
Child terms with annotated genes: inhibitory G protein-coupled receptor phosphorylation (1); G protein-coupled receptor internalization (18)
Aspect: biological process
Evidence codes: IBA biological aspect of ancestor; IDA direct assay; IEA electronic annotation; IGI genetic interaction; IMP mutant phenotype; ISO sequence orthology; ISS sequence or structural similarity

Genes annotated directly (8):
- Arrb1 (arrestin, beta 1): involved in, ISO; IEA
- Arrb2 (arrestin, beta 2): involved in, IEA; ISO
- Gipr (gastric inhibitory polypeptide receptor): involved in, ISO; IEA
- Grk2 (G protein-coupled receptor kinase 2): acts upstream of or within, IMP (occurs in cardiac muscle tissue) PMID:10338466; IGI with Adrb1 (occurs in heart) PMID:7761854 | involved in, IMP PMID:38883814; ISS; IBA; ISO; 1 more
- Grk3 (G protein-coupled receptor kinase 3): involved in, IMP PMID:38883814; ISS; IBA; ISO; 1 more
- Grk4 (G protein-coupled receptor kinase 4): involved in, ISS; ISO; IEA
- Grk6 (G protein-coupled receptor kinase 6): involved in, IMP PMID:26886170; IMP PMID:38883814; ISO; IEA
- Ly6g6e (lymphocyte antigen 6 family member G6E): acts upstream of or within, IDA PMID:26276394 | involved in, IBA

Genes annotated directly: involved in, ISO (4):
- Grk1 (G protein-coupled receptor kinase 1)
- Ptger3 (prostaglandin E receptor 3 (subtype EP3))
- Grm5 (glutamate receptor, metabotropic 5)
- Grk5 (G protein-coupled receptor kinase 5)

Further genes annotated to more specific terms (15):
- Adm (adrenomedullin)
- Apela (apelin receptor early endogenous ligand)
- Apln (apelin)
- Aplnr (apelin receptor)
- Arr3 (arrestin 3, retinal)
- Calca (calcitonin/calcitonin-related polypeptide, alpha)
- Camk2b (calcium/calmodulin-dependent protein kinase II, beta)
- Dnm1 (dynamin 1)
- Dnm2 (dynamin 2)
- Drd2 (dopamine receptor D2)
- Drd3 (dopamine receptor D3)
- Ghrl (ghrelin)
- Ghsr (growth hormone secretagogue receptor)
- Pld2 (phospholipase D2)
- Sag (S-antigen, retina and pineal gland (arrestin))
